Organism: Candida dubliniensis CD36
Source: Gene Ontology annotations
Aspect: cellular component
Evidence codes: IEA electronic annotation

Genes annotated directly (1):
- CD36_86790 (uncharacterized protein): part of, IEA

GO term: transcription factor TFIID complex
A complex composed of TATA binding protein (TBP) and TBP associated factors (TAFs); the total mass is typically about 800 kDa. Most of the TAFs are conserved across species. In TATA-containing promoters for RNA polymerase II (Pol II), TFIID is believed to recognize at least two distinct elements, the TATA element and a downstream promoter element. TFIID is also involved in recognition of TATA-less Pol II promoters. Binding of TFIID to DNA is necessary but not sufficient for transcription initiation from most RNA polymerase II promoters.
Identifier: GO:0005669
Parent terms: is a RNA polymerase II transcription regulator complex; part of RNA polymerase II, holoenzyme
